microRNA set: membrane depolarization during Purkinje myocyte cell action potential (GO:0086047)
Species: Homo sapiens
Database: miEAA, GO Annotations indirect mature

microRNAs (13):
- hsa-miR-6752-3p
- hsa-miR-6801-3p
- hsa-miR-4755-3p
- hsa-miR-6846-3p
- hsa-miR-6785-3p
- hsa-miR-1-3p
- hsa-miR-136-3p
- hsa-miR-210-3p
- hsa-miR-335-5p
- hsa-miR-6810-3p
- hsa-miR-296-3p
- hsa-miR-4632-3p
- hsa-miR-192-5p
